# WAY-624876

Organism: Homo sapiens
Source: Probes & Drugs

Targets (9):
- AMPC: biochemical pActivity 4.0
- CYP51A1 (cytochrome P450 family 51 subfamily A member 1): biochemical pActivity 5.0
- HPGD (15-hydroxyprostaglandin dehydrogenase): biochemical pActivity 4.65
- HTT (huntingtin): biochemical pActivity 4.45
- KDM4E (lysine demethylase 4E): biochemical pActivity 4.4
- MAPT (microtubule associated protein tau): biochemical pActivity 5.55
- RAB9A (RAB9A, member RAS oncogene family): biochemical pActivity 5.5
- RORC (RAR related orphan receptor C): biochemical pActivity 4.8
- TSHR (thyroid stimulating hormone receptor): biochemical pActivity 4.5
